microRNA set: intracellular magnesium ion homeostasis (GO:0010961)
Species: Homo sapiens
Database: miEAA, GO Annotations indirect mature

microRNAs (11):
hsa-miR-1250-3p, hsa-miR-153-5p, hsa-miR-205-5p, hsa-miR-224-5p, hsa-miR-3124-3p, hsa-miR-4446-5p, hsa-miR-4755-5p, hsa-miR-5006-3p, hsa-miR-5696, hsa-miR-579-3p, hsa-miR-664b-3p
